Organism: Homo sapiens
Source: Harmonizome dataset HuBMAP ASCT+B Augmented with RNA-seq Coexpression
Set type: cell type
Association: gene-cell type associations from curated genetic association studies
Measurement: association by various assays and literature curation

Genes (10):
- MZB1 (marginal zone B and B1 cell specific protein)
- KLHL6 (kelch like family member 6)
- SPIB (Spi-B transcription factor)
- TLR10 (toll like receptor 10)
- PARP15 (poly(ADP-ribose) polymerase family member 15)
- IKZF3 (IKAROS family zinc finger 3)
- FCRL5 (Fc receptor like 5)
- CRYBG1 (crystallin beta-gamma domain containing 1)
- TNFRSF13B (TNF receptor superfamily member 13B)
- POU2AF1 (POU class 2 homeobox associating factor 1)

Gene list: Brain_CT2_Chrp 78
